MP_ABNORMAL_TOOTH_WEAR
Mus musculus, MSigDB 2026.2.Mm, Mammalian Phenotype Ontology

change in the progression or severity of loss of tooth substance, usually resulting from abrasion, attrition and erosion acting singly or concurrently; tooth wear is a normal, age-dependent physiological process that leads to surface loss of dental hard tissues

Exact source: MP:0030458

Members (10):
- Ambn (ameloblastin)
- Amelx (amelogenin, X-linked)
- Enam (enamelin)
- Fam20a (FAM20A, golgi associated secretory pathway pseudokinase)
- Grem2 (gremlin 2, DAN family BMP antagonist)
- Mast4 (microtubule associated serine/threonine kinase family member 4)
- Nectin1 (nectin cell adhesion molecule 1)
- Pax9 (paired box 9)
- Ssu2 (ssu-2 homolog)
- Tgfb1 (transforming growth factor, beta 1)
